Organism: Macaca mulatta
Source: Gene Ontology annotations
Aspect: biological process
Evidence codes: IEA electronic annotation

Genes annotated directly (2):
- INAVA (innate immunity activator): involved in, IEA
- IRAK3 (interleukin 1 receptor associated kinase 3): involved in, IEA

Further genes annotated to more specific terms (4):
- IRF5 (interferon regulatory factor 5)
- NOD2 (nucleotide binding oligomerization domain containing 2)
- RELA (RELA proto-oncogene, NF-kB subunit)
- TREM2 (triggering receptor expressed on myeloid cells 2)

GO term: response to peptidoglycan
Any process that results in a change in state or activity of an organism (in terms of movement, secretion, enzyme production, gene expression, etc.) as a result of a peptidoglycan stimulus. Peptidoglycan is a bacterial cell wall macromolecule.
Identifier: GO:0032494
Parent terms: is a response to molecule of bacterial origin; is a response to nitrogen compound; is a response to oxygen-containing compound
Child terms with annotated genes: detection of peptidoglycan (2); cellular response to peptidoglycan (3)
